Phenotype: protein prenylation
Species: Danio rerio
Database: ZFIN single-gene phenotypes, by affected structure or process
Description: The covalent attachment of a prenyl group to a protein; geranyl, farnesyl, or geranylgeranyl groups may be added.
Identifier: GO:0018342
Synonyms: protein amino acid prenylation
Parent terms: is a protein modification process; is a prenylation
Aspect: biological process

Genes whose perturbation gives this phenotype (1):
- chm (CHM Rab escort protein): (disrupted) chm<ru848/ru848> ZDB-PUB-090106-39
